Acinetobacter phage SH-Ab 15497: curated Gene Ontology annotations
Source: UniProt-GOA
Evidence codes: EXP inferred from experiment; IDA direct assay

purine nucleotide biosynthetic process (biological process, GO:0006164)
- purZ (N6-succino-2-amino-2'-deoxyadenylate synthase): involved in, IDA PMID:33926954

DNA polymerase activity (molecular function, GO:0034061)
- dpoZ (DNA polymerase DpoZ): enables, EXP PMID:33926956

dATP diphosphatase activity (molecular function, GO:0008828)
- SHab15497_00040 (dATP/dGTP diphosphohydrolase): enables, IDA PMID:33926954

dGTP diphosphatase activity (molecular function, GO:0036217)
- SHab15497_00040: enables, EXP PMID:33926954

hydrolase activity (molecular function, GO:0016787)
- datZ (dATP triphosphohydrolase): enables, IDA PMID:33926954
